Transcription factor: TTF1 (transcription termination factor 1)
Species: Homo sapiens
Database: ChEA3 tissue library, innate immunity
Content: genes co-expressed with the factor in samples of this tissue

Co-expressed genes (300):
HBS1L, CSPP1, ARID4B, CEP76, ORC2, NPM1, TMEM67, SPATS2, FUBP1, UPF2, SRSF10, BRD8, RRP15, RBM8A, FAM133B, SRSF4, ZNF253, GPALPP1, CCNB1IP1, ZNF766, SMN2, SENP1, ZBTB35, METAP2, ZC3H18,
SRP54, RBM25, RAB3IP, OXCT1, MTNAP1, FXR1, KRR1, CWC22, POLR3A, DDX1, RYR2, SLTM, TRMT11, SMC4, UBXN2A, LIN52, TARS1, RIOK1, DMD, RORB, CEP95, ARID4A, CNOT2, FAM161A, VIRMA,
SMU1, MPHOSPH10, CA14, CENPV, RPS6KB1, ZNF326, USP1, SUPT16H, METTL6, RFC1, YTHDC1, BBS7, HAUS6, SET, DHX36, CHAF1B, ILF2, SAE1, PRPF38A, GTPBP10, PPIL4, LMTK2, METTL14, GTF2IRD2B, PPAT,
RSRC2, CDC27, C5orf63, SKA2, UPF3B, RBBP5, AFG2A, DAAM1, PARD6G, BCLAF3, HNRNPR, FAM227A, ZNG1F, PPIG, STMN1, DDX50, LUC7L3, CLDND1, USP49, USP37, GSTCD, CLSPN, ODF2, TTPAL, ZNF721,
CCAR1, BARD1, STRAP, CCP110, EXOSC6, S100PBP, LUC7L2, U2SURP, PHLPP1, CCT2, HSP90AB1, METTL2A, ZNF667, RBM4B, MKRN3, CENPL, PHAX, PTGES3, ANP32E, BCCIP, NUFIP1, DNAJA1, C17orf75, GAN, DNAL1,
AHI1, ZGRF1, ZNF121, RNMT, PAN3, SREK1, ZNF568, RNFT2, CASP8AP2, PSMC3IP, PPM1G, HNRNPH2, TVP23C, NUP155, NASP, SLC16A12, PM20D2, TSR1, HELLS, TRA2A, RSPRY1, RBMX, RP11-169L17.3, HNRNPM, RP11-480I12.9,
CDHR3, HNRNPA1, RPL7L1, SP4, SMARCA5, HSPA4, IFT22, SUDS3, VBP1, PTCH1, ING1, TUT4, MKLN1, NKAPD1, STAG3L5P, ZNF426, CCDC150, KAT6A, SMARCE1, VTA1, SAP130, PCDHA4, MPHOSPH8, UBFD1, PNLIPRP1,
TBC1D32, ZNF605, TLCD2, HMGB1, SMC3, AC005176.2, SIN3A, RP5-1198O20.5, HSPA4L, UTP14C, PRPF38B, RPAIN, BPTF, TNRC6B, DFFA, MCM10, YME1L1, PSMD12, CEP78, SUB1, NDC80, HSP90AA1, ZNF556, ARHGEF10, CCDC30,
ATF7IP, PCDH11X, THUMPD1, NFYB, NAP1L4, ZNF644, DDX19A, PARP2, ZNF738, PAAF1, NME7, ATL2, DOLPP1, SBNO1, SPDL1, ESF1, TFDP2, ZNF286A, RCHY1, RHPN2, CAND1, SART3, HNRNPH1, ODF2L, RAD54B,
CTR9, ODC1, ZNG1A, TNRC6C, CEBPZ, ZNF529, ZRANB2, KANSL2, GJC1, DRC7, SCAI, HAUS3, ADARB2, ZNF22, ING5, ANGEL2, IWS1, SLC37A3, NPHP1, BDP1, KANSL1, DDX10, MRPL42, BMPR1A, RRAS2,
LLNLF-187D8.1, ZNF432, ZNF830, AAGAB, ZMAT4, ANKRD12, SNIP1, PDS5B, CHEK1, NSUN6, CSMD3, TRMT9B, ZNF264, COPS2, LZTFL1, STAU1, NUDCD2, DNAH2, ZNG1C, SMARCC1, SENP2, NOTO, NOL11, LIG3, RBMS3,
SCML2, TTC17, CPT1C, LEMD3, SRSF1, RO60, PRKAA2, ZSCAN30, ZNF322, DENR, HSPD1, SNW1, ZNG1E, ARSK, KIF15, MSH2, SLMAP, SALL3, UTP11, GUSBP3, WDR19, TERF1, PUM1, AK9, ZDBF2
